GO term: tRNA pseudouridine synthesis
Species: Macaca mulatta
Database: Gene Ontology annotations
Description: The intramolecular conversion of uridine to pseudouridine in a tRNA molecule.
Identifier: GO:0031119
Parent terms: is a pseudouridine synthesis; is a tRNA modification
Child terms with annotated genes: mitochondrial tRNA pseudouridine synthesis (2)
Aspect: biological process
Evidence codes: IBA biological aspect of ancestor; IEA electronic annotation

Genes annotated directly (7):
- PUS1 (pseudouridine synthase 1): involved in, IEA; IBA
- PUS10 (pseudouridine synthase 10): involved in, IBA; IEA
- PUS3 (pseudouridine synthase 3): involved in, IBA; IEA
- PUS7 (pseudouridine synthase 7): involved in, IEA
- PUSL1 (pseudouridine synthase like 1): involved in, IEA; IBA
- RPUSD2 (RNA pseudouridine synthase domain containing 2): involved in, IEA
- TRUB1 (TruB pseudouridine synthase family member 1): involved in, IEA

Further genes annotated to more specific terms (2):
RPUSD4 TRUB2
